extracellular region
Candida tropicalis MYA-3404, Gene Ontology annotations

The space external to the outermost structure of a cell. For cells without external protective or external encapsulating structures this refers to space outside of the plasma membrane. This term covers the host cell environment outside an intracellular parasite.

Identifier: GO:0005576
Synonyms: extracellular
Parent terms: is a cellular anatomical structure
Child terms with annotated genes: external encapsulating structure (333); periplasmic space (3); extracellular organelle (64)
Aspect: cellular component
Evidence codes: IEA electronic annotation

Genes annotated directly: located in, IEA (113):
- ABG1 (Abg1p)
- ACT1 (actin)
- ADE8 (phosphoribosylglycinamide formyltransferase)
- ADH1 (Adh1p)
- APE2 (metallo-aminopeptidase)
- ATC1 (alpha,alpha-trehalase)
- AXL2 (Axl2p)
- BGL2 (glucan 1,3-beta-glucosidase)
- CHT1 (Cht1p)
- CHT2 (GPI-linked chitinase CHT2)
- CHT3 (Cht3p)
- CIP1 (Cip1p)
- COI1 (Coi1p)
- CRH11 (transglycosylase)
- CTRG_00142 (peroxiredoxin family protein)
- CTRG_00477 (uncharacterized protein)
- CTRG_00955 (sterol transporter)
- CTRG_01132 (uncharacterized protein)
- CTRG_01370 (uncharacterized protein)
- CTRG_01557 (uncharacterized protein)
- CTRG_01856 (uncharacterized protein)
- CTRG_01907 (SDR family oxidoreductase)
- CTRG_02068 (uncharacterized protein)
- CTRG_02113 (pepsin-like aspartic protease)
- CTRG_02303 (T6SS phospholipase effector Tle1-like catalytic domain-containing protein)
- CTRG_02478 (RNA-binding protein)
- CTRG_02612 (phosphoglycerate mutase family protein)
- CTRG_02762 (cytochrome c oxidase subunit VIb)
- CTRG_02894 (lysophospholipase 2 precursor)
- CTRG_02903 (uncharacterized protein)
- CTRG_03124 (uncharacterized protein)
- CTRG_04132 (5'/3'-nucleotidase SurE)
- CTRG_04168 (uncharacterized protein)
- CTRG_04180 (uncharacterized protein)
- CTRG_04181 (uncharacterized protein)
- CTRG_04568 (uncharacterized protein)
- CTRG_05509 (nucleoporin)
- CTRG_05611 (uncharacterized protein)
- CTRG_05616 (GCY protein)
- CTRG_05671 (putative phosphomutase)
- CTRG_05892 (uncharacterized protein)
- CTRG_05910 (uncharacterized protein)
- CYP5 (peptidylprolyl isomerase family protein)
- DAG7 (Dag7p)
- DAL81 (Dal81p)
- DCW1 (putative mannan endo-1,6-alpha-mannosidase)
- DFG5 (putative mannan endo-1,6-alpha-mannosidase)
- ECE1 (candidalysin)
- EGD2 (Egd2p)
- ENG1 (endo-1,3(4)-beta-glucanase)
- ENO1 (phosphopyruvate hydratase)
- EXG2 (glucan exo-1,3-beta-glucosidase)
- FAB1 (1-phosphatidylinositol-3-phosphate 5-kinase)
- FGR41 (Fgr41p)
- GCA2 (Gca2p)
- HEX1 (Hex1p)
- HSP70 (Hsp70 family chaperone)
- KAR2 (Hsp70 family ATPase)
- KRE9 (Kre9p)
- LIP1 (Lip1p)
- MAL2 (oligo-1,6-glucosidase IMA1)
- MBF1 (Mbf1p)
- MDG1 (Mdg1p)
- MET15 (bifunctional cysteine synthase/O-acetylhomoserine aminocarboxypropyltransferase)
- MID1 (Mid1p)
- MNT1 (alpha-1,2-mannosyltransferase KTR1)
- MP65 (putative family 17 glucosidase)
- MPH1 (3'-5' DNA helicase)
- MSB2 (Msb2p)
- NIT3 (putative hydrolase)
- OFR1 (Ofr1p)
- OP4 (Op4p)
- PDI1 (protein disulfide isomerase)
- PGA4 (1,3-beta-glucanosyltransferase)
- PGA45 (Pga45p)
- PGA52 (Pga52p)
- PGK1 (phosphoglycerate kinase)
- PHR1 (Phr1p)
- PHR2 (1,3-beta-glucanosyltransferase)
- PIR1 (beta-1,3-glucan linked protein)
- PLB4.5 (Plb4.5p)
- PMA1 (H(+)-exporting P2-type ATPase)
- PRA1 (Pra1p)
- PST2 (Pst2p)
- RAX2 (Rax2p)
- RBE1 (sterol-binding protein)
- RBP1 (peptidylprolyl isomerase)
- RBT5 (Rbt5p)
- RHD3 (Rhd3p)
- RPL19A (60S ribosomal protein eL19)
- RPL29 (60S ribosomal protein eL29)
- RPL38 (60S ribosomal protein eL38)
- SAH1 (adenosylhomocysteinase)
- SAP10 (aspartyl protease SAP10)
- SAP8 (Sap8p)
- SCW11 (putative glucan endo-1,3-beta-D-glucosidase)
- SIM1 (SUN family protein)
- SLK19 (Slk19p)
- SOL3 (6-phosphogluconolactonase)
- SSR1 (Ssr1p)
- SUN41 (putative glucosidase)
- TDH3 (glyceraldehyde-3-phosphate dehydrogenase (phosphorylating))
- TEF1 (translation elongation factor EF-1 alpha)
- TFS1 (Tfs1p)
- TIM9 (protein transporter)
- TOS1 (Tos1p)
- UBI3 (ubiquitin-ribosomal 40S subunit protein S31 fusion protein)
- UTR2 (Utr2p)
- VPS34 (phosphatidylinositol 3-kinase)
- XOG1 (glucan 1,3-beta-glucosidase)
- XYL2 (L-iditol 2-dehydrogenase)
- YKT6 (palmitoyltransferase)
- YPS7 (putative aspartic endopeptidase)

Further genes annotated to more specific terms (289):
ACO1 ADE12 ADE5,7 ADH2 ADO1 AFL1 AGO1 ALG2 ALS6 APE3 APR1 APT1 ARC1 ARF2 ARF3 ARG1 ARO8 ASC1 ASR2 ATP1 ATP2 ATP20 BMH1 BUD2 CAR1
CAR2 CAT1 CBP1 CDC19 CDC21 CDC42 CEF3 CHS3 CLC1 CPR3 CPY1 CSP37 CTRG_00087 CTRG_00099 CTRG_00196 CTRG_00220 CTRG_00350 CTRG_00352 CTRG_00434 CTRG_00461 CTRG_00473 CTRG_00478 CTRG_00534 CTRG_00572 CTRG_00890
CTRG_01302 CTRG_01466 CTRG_01587 CTRG_01595 CTRG_01691 CTRG_01728 CTRG_01767 CTRG_01783 CTRG_01924 CTRG_02071 CTRG_02074 CTRG_02110 CTRG_02141 CTRG_02226 CTRG_02229 CTRG_02311 CTRG_02336 CTRG_02428 CTRG_02543 CTRG_02606 CTRG_02644 CTRG_02759 CTRG_02765 CTRG_02777 CTRG_02797
CTRG_02916 CTRG_03083 CTRG_03328 CTRG_03334 CTRG_03341 CTRG_03549 CTRG_03601 CTRG_03786 CTRG_04623 CTRG_04648 CTRG_04661 CTRG_04737 CTRG_04776 CTRG_04851 CTRG_04937 CTRG_04948 CTRG_04958 CTRG_04975 CTRG_04987 CTRG_05182 CTRG_05222 CTRG_05375 CTRG_05554 CTRG_05654 CTRG_05838
CTRG_05860 CTRG_05904 CTRG_05943 CTRG_05993 CTRG_06046 CTRG_06099 CYC3 CYP1 CYS4 DAP1 DDR48 DOG1 DUR1,2 EBP1 ECM29 ECM331 ECM4 EFT2 ERG13 ERG20 ERO1 ESS1 FAA4 FAS2 FBA1
FCA1 FLC2 FUR1 GAD1 GAP1 GAP4 GCS1 GLC3 GLR1 GNA1 GND1 GPD1 GPD2 GPH1 GPM1 GPM2 GSP1 GUK1 HEM13 HGT7 HIS5 HOM6 HPT1 HSP90 HTA3
HXK1 HXK2 IFD6 IFR2 ILV5 INO1 IPP1 LAP3 LEU2 LHP1 LSP1 LYS12 LYS21 MBP1 MCR1 MDH1-1 MDN1 MET6 MIR1 MTS1 MVD NCE102 NOT5 NTH1 OLE1
OSM2 PDC11 PET9 PFY1 PGA1 PGA13 PGA53 PGA59 PGA62 PGI1 PGM2 PHM7 PIL1 PLB3 PLB5 PMM1 PMT2 PNC1 PNP1 POL2 POR1 PRB1 PRE5 PRT1 PRX1
PTH1 RAC1 RAD6 RBR2 RHO1 RHO3 RIB3 RIB4 RNR1 RPD31 RPL11 RPL13 RPL16A RPL23A RPL3 RPL5 RPN1 RPP0 RPS1 RPS12 RPS14B RPS20 RPS23A RPS3 RPS5
RPS6A RRS1 RSR1 SAC7 SAM2 SAM4 SAP7 SAP9 SBA1 SCL1 SDH2 SEC4 SEC61 SEC9 SER2 SER33 SGS1 SHM2 SIS1 SNZ1 SOD6 SPE3 SRP40 SSA2 SSB1
SSC1 SSO2 SSZ1 STI1 SUB2 SUR7 TAL1 TEF2 THI4 THR4 TIF TIF4631 TKL1 TMA19 TPI1 TPS1 TRR1 TRX1 TTR1 TUS1 UBC4 UGA1 UGP1 URA3 URA5
VAC8 VAS1 VMA7 VPS16 VPS21 WBP1 WH11 YBN5 YCK2 YCP4 YNK1 YPT1 YPT31 ZWF1
